Organism: Homo sapiens
Source: TFLink, small- and large-scale evidence (part 4 of 4)

Targets, continued:
PKM, HERC3, PSMD9, RASGEF1B, ZNF425, RHOBTB2, GSTO2, FAM114A2, DYNLRB1, ABLIM3, REPIN1, HSPE1-MOB4, USP48, MAPK4, ATP11B, RANBP17, CGGBP1, COQ8B, NKX6-1, IRF2BPL, CCDC30, DUSP10, FBXL17, SYNGR2, ENPP1,
CSKMT, CKLF, GREB1, CDC40, CT62, UBTD1, EI24, HPN, LYSMD4, MASTL, MBNL1, MPST, NDUFC1, ATXN2L, STKLD1, SNED1, TSLIG3C, MED31, STARD3, ALG9, IBA57, OLFM1, CCDC43, PCGF1, RAP1B,
RYBP, ZNF787, SPAG4, MGP, SPATS2, MATN2, LAD1, DNAJB1, PPP2R5B, CD9, TMEM132A, CENPN, VSTM2A, VRK3, CUEDC2, NCOA1, PDHB, MAN2C1, PER3, PXK, NAT1, DNAJB11, DDX31, RBKS, UTRN,
ORC6, HAPSTR1, RASGRP1, GNG10, KCNG3, SERF2, HIVEP3, CD320, DOT1L, RPS18, PCYOX1L, ZDHHC8, RIMS1, CRYL1, MT-ATP6, CDC20B, SNAI3, NINJ1, PLEKHA7, RGS9, GRIN1, RPS10-NUDT3, TMBIM6, PMM1, NUTF2,
BCAP31, ACTR1B, NTHL1, SLC30A6, DHFR2, MBD4, ADAM22, TERF2, SMARCAL1, SLC1A3, STAG2, NAA50, SHKBP1, CLGN, GRID2, ZNF223, USP38, PPARGC1A, JMJD8, RWDD2A, MDGA1, C14orf93, VOPP1, KDM4B, CPSF6,
HNF1A, PGAM1, FHDC1, RPUSD1, HMGB1, KIF27, A1BG, TEX38, KIFC2, KCNH3, IRF2, DNAAF5, RPF2, ZNF77, BMAL2, MCTP1, ANKHD1, AP3M1, DNAJC24, BPNT2, DERPC, ARVCF, EGLN3, ZNF45, PITX2,
GLUD1, SYTL1, PLEKHA8, ACADVL, TSACC, ZNF682, HAUS8, CCDC83, SLC18B1, RPL21, MRPS6, SLC6A1, UBE2E3, ATAD2B, MAFK, LSR, MMACHC, KCNB1, REP15, CEP89, ZNF527, POLR3D, CDC73, CUL3, PLXNA3,
EIF2AK2, RNF24, ZNF737, AGO3, CTDSP2, EHMT2, LRP12, TCP11L2, SHROOM1, BOC, VBP1, XXYLT1, KLHL2, EBP, LIN7B, KIF2C, UBN2, RIC8A, GPRIN1, RBAK-RBAKDN, BAD, TWF2, ATAD3A, CACNB4, DNAJC4,
SLIT1, ALKBH2, ZNF302, PRTG, C18orf32, SRPRB, RASGRF1, HSD17B12, PERP, COX7A2, RABL2A, EIF3G, CFAP119, MYO9B, ST3GAL3, TRIB3, QTGAL, PNISR, CPT2, LIG3, SLIT3, FBXO7, SPIN3, CBFA2T2, ZNF628,
SSX2IP, COQ7, IL6, HINT1, TSPYL2, PLD5, MAFA, ZNF875, ZDHHC23, PPP1R3D, ZNF286A, STRN, B4GALNT3, MARVELD1, KCTD20, KDM8, ANP32B, LRRC49, TARDBP, DHODH, C4orf33, SLC35F1, PPP2R2A, ACTL6B, YY1,
WDR89, IGHMBP2, ZNF396, METTL21A, CARMIL2, WT1, TGFBR3L, ZNF7, PON2, ZNF837, WRN, NTF3, MGLL, SPG21, EP400, GALNT2, PLAUR, EXTL2, CRYBG2, CHST13, CDC25B, FOXRED2, NTRK1, USP34, OSMR,
GMPPA, ERMAP, CRTAP, ZNF33A, OCRL, NPAT, ARHGEF9, CCT6B, HEATR5A, TMEM38B, POU4F3, PRPF19, EXOSC6, TGS1, CHAF1B, NMRK1, ZNF513, VWA2, ZNF324, SSBP3, FGFRL1, SCAF1, CNPY4, ZNF524, ELMO2,
ORAI1, CCDC163, PFDN2, SREBF1, HNRNPLL, TNRC18, MCM10, BCAR1, PTPN11, BRAF, GM2A, PIGP, EBF1, UBE2I, RIGI, DCTN5, CORO2A, UROD, LMAN2, RNF113A, PTPRO, NUP43, BCL10, CENATAC, PAK2,
DLX1, SERTAD2, RTN4RL2, TMEM170A, VPS13B, NOC2L, ARHGEF40, AK7, AHCYL1, ASRGL1, SOCS2, RNF8, ADAMTS17, PCYT2, NOP14, PKNOX1, DCAF1, PAFAH1B1, ARMH1, SLC2A6, APCDD1, ARSK, PRR15, AKR1C3, DYNLL1,
TMEM17, ISG20, HOXB8, WDR4, KIAA0753, CDH2, SPINK9, PAQR5, RNASEH2C, ZNF721, PSMD13, SPINDOC, NPTXR, APBA3, MIEF2, AKTIP, MED4, SUZ12, PEAK1, MMP15, MACO1, PUM1, CASD1, TXNL4B, MAN2A2,
DESI1, DERA, CACYBP, MYBL1, FBXO5, PTPRB, APOBEC3C, TRIM23, PRDM10, CDC42SE1, CMC4, C2, ADNP2, PSMG1, CTDP1, ECHDC2, CFAP206, STX8, CRIM1, RAC3, ST3GAL1, MTMR9, LRRC8A, PLEKHG5, TMEM165,
KDELR1, HM13, FAM168B, COX7A2L, XPNPEP1, TJP2, UNC80, PTCHD1, CCDC106, SCRN2, STC2, RAP2B, ATG12, RABGGTA, SLC16A10, FBXO4, PHACTR2, ADCY7, MATR3, ZNF718, NFKBIA, PIGB, NUBPL, MOB3C, EVI5,
RAD54L, FOXJ2, CYP20A1, H2AZ2, PTK2, RNF145, KLHL38, PRICKLE4, ANXA11, EEF2K, SLC9A7, ZNF487, CXorf38, TCOF1, HMX3, RFC4, PRR29, AP5B1, GOLGA8B, ZMYND8, CCDC91, KRT19, TRAPPC14, CRTAC1, LRRFIP2,
HNRNPM, SAMD14, SLC1A7, FYN, COLGALT2, EED, CYP27B1, MASP2, GNPNAT1, POM121C, SFSWAP, NSUN2, MYO3A, SAXO2, NSMCE2, BUD13, ATAD3B, SUV39H2, SCNM1, NPC1, MALT1, MAFB, GPATCH2, NUFIP1, DNAJA1,
VTN, SNX30, GPALPP1, DRAP1, ZNF691, CEMP1, EXTL3, OXCT1, RAP1GAP, NKAIN2, ZNF860, NDOR1, IRS2, DNAJB5, ACP7, LMX1B, CBX7, MDM2, FMNL2, LARP1B, MSTO1, LYPD6B, SERGEF, SLC16A7, UBE3A,
CCDC170, XRRA1, REST, FASTK, FAM110A, CXCL16, ELFN2, TMTC2, SMYD2, ISG15, CYB5D2, DCPH1, DRAM1, MT-CO1, C19orf25, TEP1, RAP1GDS1, ABHD3, TTC21A, ADCYAP1, TMEM231, POLR2J3, SRBD1, KIF5A, B9D1,
MGA, FAM107B, PIERCE1, KCNMA1, CTXND1, SV2B, PURG, KRABD2, ALDH3A1, TRIM45, ELP6, CCNB3, SCAF11, AKAP8, SMARCD1, TOB1, BSX, C2orf72, ELOC, LIPG, IVNS1ABP, JMY, SEC23B, C21orf91, PINK1,
SYNDIG1, RPS3, PKP4, TMED7, ARAP1, SUGP1, DNAJA2, RALBP1, PPFIA1, VAMP4, ZCCHC18, ZNF781, BARD1, SIX4, USP40, TBC1D32, ASCC2, ACOT11, ZFP90, OLIG2, BICRAL, KGD4, SLC23A2, PRPH, NEIL1,
STAT3, ADH5, CUL5, VAPB, CCDC112, EPHA10, KCNK1, IFT54, MTFP1, MBOAT7, MTA1, LSM11, RFTN1, UAP1L1, TRIM11, PTPRE, ARMC9, PLXDC1, ZNF641, RHBDF2, GOLGA3, FKBP10, GTF2H4, MKRN2, ELOVL5,
VANGL2, PRRC1, CELF6, HSBP1, GATM, CRAT, EIF4G2, TYK2, CACNA2D1, DDX17, IER3, OXTR, NOL9, CATSPERG, ATP7A, DYNC2I2, MYL12A, MFSD1, AGFG2, ZC3H12C, ZNF614, ARL8A, NDST2, ASAP1, RPL22L1,
SORCS2, CNTN4, SLC25A24, TYSND1, ZNF43, HBS1L, SLC39A3, FN3KRP, ZBTB8A, GHR, SGTB, UBE2D4, MXD3, SMIM1, PLAA, COQ10B, OSBPL3, CYP19A1, MBLAC2, ID2, ZDHHC16, TLL2, PRR11, ZDHHC5, GNPDA1,
GOSR2, U2SURP, CA2, IP6K1, SCAF4, VDAC3, RASGEF1A, IFITM2, EMILIN2, FAIM, ACADM, NAA80, SLC39A8, KLF3, CDC123, PRR36, PRCP, R3HCC1, KIT, ACSL4, PHIP, DCLK3, SEPTIN4, HMGA1, RUFY3,
RPL39L, LARS1, GPR161, ATP5F1A, TTBK2, KLHL35, GABARAPL2, SYT5, DRC4, DACH1, SPICE1, RNH1, PFKFB2, FOXJ1, MYO9A, SPEN, AMOTL1, C1D, EHD1, SLC25A29, RSU1, DDX52, RTRAF, BORCS8, FUT8,
SLC68A1, MAML2, PLCH1, MARVELD2, CEBPZOS, VSTM4, CWC27, ANO7, FAM219B, SLC16A1, STK4, BMI1, POLD4, ZNF664, MLXIPL, ZNF280D, ARRDC2, ARFIP1, ESD, HOXA6, SMARCA1, ACTN3, SLC4A11, OSTC, GPX1,
ZNF689, TP53INP1, CSNK1E, TLCD3A, RAB28, COMTD1, RFC2, NDUFA13, KRAS, KLRG2, CAGE1, F5, TMEM45B, ELAVL1, CHMP4B, TUNAR, SNX19, MAP4K3, NFRKB, RAB8B, STRAP, RNF149, TNS1, RELB, P3H1,
SCUBE1, ITM2C, OSGIN2, INTS12, ZNF143, APIP, PGPEP1, KCNK3, TAMM41, ADK, PLCD3, PFN1, C1orf21, CDKN2D, PEX3, TSPAN19, DGKG, ZBTB35, ZNF699, ADCY9, INHA, MAP2K4, IPO11, FCGRT, FAAH2,
ZNF711, RAB3GAP2, MAFG, PPIE, PSMG2, KCNC4, GLOD4, CAMK1D, HERC6, LCA5, BCKDK, SERPINH1, RRP1, ATAD1, CCNE2, POU3F2, SLC9A5, THBS1, PTGR3, CLVS2, MSH2, TUBD1, CEP350, ARHGDIA, SLC25A21,
NXPH3, SLC35F2, ZNF300, PFKFB3, PSMB10, MACF1, GPR37, ISOC1, LHX3, DUSP5, LHFPL2, OSGEP, SLC25A1, MAPK10, PCDHAC2, ZNF567, TACR1, ERC1, FAM20A, YIPF1, YAE1, DIP2B, TLE4, RBP1, ATP4A,
DMRTA1, MAGI2, FERMT2, GPR63, ZNF451, TOX3, PPP2R2C, PRELID3A, GFPT1, ZNF280B, PTBP1, HAND2, TUB, SDHA, TBX21, HSD17B4, NUDT6, LRRK2, RPS3A, C3orf52, DYNC2I1, KIAA1586, DTNA, C11orf96, ZC3HC1,
EIF4A1, SLC25A23, RAB39A, PRMT9, SLC19A2, ZFHX4, ACVR1, BAG3, MAPK11, DAAM1, SYT16, SLC25A44, SMAD9, SREBF2, BTAF1, RFX2, SLC46A1, ZNFX1, RB1, MED13L, ZNF829, TUBA8, LPXN, SIRT6, GPR146,
SERPINB6, SLC2A1, CASTOR3P, ABHD14B, SHBG, ABCC4, LAMA1, DUT, SRRM2, TNIP1, KIFC1, NAA15, PCDH15, HS3ST5, SUN2, PNPLA3, PRRC2B, WDR81, ANKRD9, BIRC6, SEMA3D, MYL5, MAIP1, TAB3, SPIRE2,
UBE2S, ARHGAP28, NBAS, ESYT2, MTLN, TPST1, PAK1IP1, GPR12, EPS8, CLDN1, MPG, WAC, TRAPPC13, COMMD10, TOP3A, TMEM18, AP4E1, NELFE, CTNNA2, PRRT2, ADSL, MXRA8, RAD51D, DLL1, RIOK1,
LRCH4, POMZP3, XRN2, RGS7, SS18L2, PAM, LEPROTL1, PPME1, TRAPPC12, APOL2, RFX4, TMEM9B, H2AC25, SMO, VPS45, ISM1, TSEN2, DVL1, TMEM229B, ARHGEF19, CREBRF, RPS15A, PPP1R21, NUP133, KHSRP,
SLC38A10, FUS, FAXDC2, ZNF569, MT2A, ZNF584, H1-4, PEX11B, ALG13, FGF2, PROK2, SHISA4, ST13, SCYL3, CYP4B1, UBA52, TMEM138, SPACA5, TMEM121, SNRNP35, STN1, SLC30A10, SMTNL2, PSMA5, PER2,
LMO4, FNDC1, DOK4, IGF2R, ATAT1, RANBP3L, EIF4G1, SUSD5, KICS2, ATP13A4, NXT2, MORC2, TMEM117, ENTPD2, ADSS2, R3HDM2, METTL13, WNT9A, CBLN3, ERI1, FOXC1, TOE1, PRSS48, BABAM2, ZNF619,
TRMO, ITGB5, METTL2A, RICTOR, ZNF546, DCAF6, ATP6AP1, PSME4, GCNT3, BRD2, NTN4, DAB2IP, TMEM161B, STARD10, HDAC7, BACH2, RPAP3, LRRC45, SLCO5A1, ZNF16, DRC5, SERINC4, CGN, RIMOC1, ZFP69B,
SLX9, HNRNPL, SLC27A6, TMEM169, PACRG, HOXA10, GLS, PHETA1, SRM, TP53TG5, OST4, NADK2, DDHD2, GK5, MYG1, USP46, FAM193A, TRAF2, ANKRD53, LSM8, SNU13, RPL10, CAB39, LRRIQ3, CIDEC,
CDK5, DNAJC3, SLC5A3, TNFAIP1, FNBP1L, SPA17, RNMT, PDZD7, CDCA3, RREB1, LMTK2, RFX3, VPS26B, DNAJC5, CTSD, FDXR, SMIM7, ZNF547, BET1L, INPP4A, SENP8, MLH1, HERC4, CAPN14, CCDC97,
TTPA, IFI16, MRI1, RELL1, C11orf24, THAP7, KIAA1191, ATG4D, NOMO3, PLA2G4C, PPIL3, SMAP2, UNC79, C3orf80, TMEM129, ZBED5, ZNF654, CPB2, ADRA1D, SETD5, GNAS, DIS3, CNOT1, GDI2, COL26A1,
CYB561D2, GLT8D1, ROPN1L, PRKAR1A, APBB3, RGS2, CXorf58, EFNA3, SMOC1, KCND3, SEC23IP, ANKRD44, DISP2, TWIST1, PLXNB1, TNFRSF10B, SSH2, ASNSD1, TRMT2A, ERMP1, CTH, IQCH, PSMB4, CDC23, PEBP4,
RPS29, CCDC117, TUBB3, NFIX, MATCAP2, UNC119B, AVPR1B, PUS7, ZNF227, ABHD15, TIGD7, KCNIP4, HNRNPR, SNX11, SPDL1, MRPL50, ARIH2OS, SOX8, PHF20, TMCC2, GDI1, PRRG1, SPEF2, ZNF283, RGS20,
HMG20A, RIPK2, NUCKS1, WDR27, TMEM43, PGM3, ABITRAM, ODC1, SCFD1, SPC24, NSMCE1, SLC12A6, CYB5R1, MRPS34, PTCH2, GCHFR, SPX, TOR1A, ERRFI1, SDHC, TMEM178B, CFAP77, PIERCE2, HECTD1, TET1,
ZNF233, TRAPPC1, GPER1, DVL3, ARHGEF7, PRPF40A, ITPR1, ABLIM2, URM1, IFT81, ZIC3, CBX6, PCBP2, UVSSA, RGMA, PCDHB2, BAG6, CALU, ZFYVE28, ARPIN, NFATC2, EXD2, ZNF485, PRLHR, AGK,
FAM110C, TNFSF9, CDKN1A, ZNF276, ASPHD1, ABCF2, RRP7A, CEP112, GLT8D2, MUC1, LHX9, SLC35D1, GALR1, PAAT, SKIC8, CPPED1, OPN3, CDK17, MEF2B, SHANK2, ZFP30, MPDZ, DCLK1, WDR31, HOXB9,
FAM13B, AMZ2, DLX6, C17orf75, ANKRD18B, KCNJ2, ATP6V0E2, RPRML, AUNIP, XRCC2, IPO4, RPS27L, STT3B, CYB5A, UBE2J2, CORO2B, CABIN1, SEMA4B, TMEM177, SLC41A2, MED10, ATM, RNF146, TRIM2, PGR,
HOXA9, EMC9, SH3GL3, ARPC5, SLC39A9, RCHY1, DYRK1A, MRPS10, BEST1, PTGER2, POLA1, TSTD3P, SMARCD3, SPOCD1, CHMP2B, RRN3, UBE2T, SCAND3, AGRN, ATG16L2, CACNB1, VPS26A, SLC44A3, POLR2H, MBD3L1,
NKRF, GTF2F1, POLR1E, ETV7, F12, PEX1, PFDN5, TCEANC, DSP, PYGB, MPC2, TTC14, SELENOT, PIWIL4, PAM16, RFX6, CBX2, PCTP, ISYNA1, PABPC1L, SMIM20, HTR6, GFM2, FRS3, DIRAS2,
CDKN2AIP, DDX10, RAD51AP1, MOB3A, TMEM69, SHH, WDR41, PCCA, FAM13C, WIPI1, DAAM2, PPP1R11, ZNF568, ZNF37A, TRPC1, RUNDC1, FDFT1, ARL4A, SNAPC5, PRKCD, USP31, UBAP2L, HTR1B, VPS4A, GTPBP10,
TST, GTF2F2, TXNDC16, AFF4, PAX2, KRT10-AS1, PDE6D, NALF1, AP5M1, ZBTB42, AHI1, ATG5, BOD1, SRD5A1, PRIM1, ALG5, RBM23, PUS10, FAM151B, FN1, TPH2, NDUFAF3, EARS2, OGT, BCL6B,
HAX1, TSPAN7, PTTG1IP, GIPR, FADS1, ERI2, SPACA6, ARIH1, GATA2, ATOSA, TTC8, CDPF1, RLIG1, TAGLN2, ERLIN2, THYN1, PPP1CC, GADD45G, SPATA7, CNPY3, GABARAPL1, NUDT8, TUT4, YAP1, SET,
LUC7L2, CXXC4, GPR85, FAM221A, C19orf47, KLHL36, PLPPR1, SPSB4, ANKRA2, RAB32, ATP6V1D, CRBN, CSTF1, ZNF773, HNRNPH1, BHLHE40, S100A10, PLXND1, NPAS1, ABCC1, ALB, SMOC2, POLR3GL, HIPK3, LIMD1,
AURKA, OSBPL8, ANGPTL6, LRRC37A3, ZFAT, SASH1, SAMD13, BMP7, PM20D2, DBI, PHLDA2, DNAJC25, TBC1D23, CDH16, MECOM, ZSCAN30, CANX, TOB2, NUP188, C6orf120, NUP153, CREBBP, VWA7, TULP3, CEP170B,
CAMK2N1, HTATIP2, FOXC2, CADPS, FAF1, GLI4, RAB11FIP2, HOXD10, SIRT5, SMAD2, C2CD5, SREK1IP1, AP2B1, SPECC1, ARL14EP, TBC1D13, LINGO1, CHLSN, RCAN3, DOCK8, AMOT, MAPKBP1, LRP1, TMEM42, RPS26,
TECPR2, DNAH11, ENDOG, H2BC17, ALG11, SLC35E4, MARK2, CHRNB2, NEDD1, CRELD2, PGBD4, GLI2, NUBP2, EFHD1, DDX47, OSBPL1A, RIC8B, MBNL3, PNRC2, UNC5C, GRIK3, SKIL, LIPT2, XBP1, MRPL13,
NXF1, NTSR1, RASL11B, KDF1, PELI2, UQCC2, H2AC20, RNF139, FKBPL, STPG1, SNX16, TTI2, PHLPP1, DENND1A, SIM1, MAML3, SPTSSA, VPS25, CLDND1, ARHGAP40, TAF13, ZBTB37, ABL2, RNF2, SLC25A15,
CIAO1, SLC11A1, DHX37, RPS6KA4, DDHD1, FXYD1, ATP6V0C, GNAL, TLK1, LRIF1, FAM228B, RTN4R, PDCD7, TBX6, E2F2, ARF1, MYPOP, SYDE2, CSNK2A2, MVB12A, LHX4, EVA1A, SPTLC2, DEK, STK3,
INPP5F, RPRM, GABPB2, SLC24A4, ATP5PB, LBH, NFKBIZ, ZBED3, MFGE8, TNFSF4, SIPA1L1, ADD1, KLHDC8A, RPN2, HINT2, STEEP1, TMEM41B, PREX1, RPH3A, PHF19, MMD, ZNF471, GTF2IRD1, NSUN3, SNX24,
PSCA, GTF2H1, ALKBH3, JAK1, FKBP14, MCM7, LCOR, KCNK12, INSYN1, SYAP1, RAB3A, P3H2, CNTNAP3, DCTPP1, PDIA3, AMACR, ABL1, ZNF419, RTKN, DAO, CNPY2, TMEM187, POP7, SMG8, AGPS,
TMEM47, ZNF736, CMTM3, NUFIP2, ZDHHC3, FZD4, VASH2, NACA, POLR1A, ABCB10, PTPRZ1, SRGAP2, TLE2, MEA1, HMOX1, TANGO6, RPL5, MAGT1, CFAP184, RHOBTB1, SIDT2, DIPK1B, MRPS25, TUSC1, NAPG,
BFAR, TMEM14C, MED24, EIF1B, RTTN, TPI1, MEAF6, SRF, SMUG1, SLC25A48, GTPBP8, MAFF, ZNF443, CCND3, RFNG, DNAJC22, SLTM, FBLN1, ZCCHC8, RNF215, KCTD4, COL4A2, SLC67A2, ELP2, H2AZ1,
AMIGO1, ATXN7L1, ASMTL, PSMC3, CSGALNACT2, MTHFS, MAMLD1, MATN1, APOBEC3G, CREG2, CDK18, MAPKAPK3, EMC3, CYTH1, SLC6A6, CXXC1, MTUS2, RUSC2, PHAX, PGM2, POT1, APCDD1L, DMWD, SLCO3A1, SRR,
ABHD17C, MAP3K7, UTP6, RASSF7, TIPE3, MGST3, ATXN1, TLR5, DOC2A, HOOK3, CLN5, ALDH1A3, SLC36A4, DNM1, CCSER2, PGM1, CARS1, SVIL, TMEM150A, ZNF280C, E2F1, PUDP, KIF26B, PPFIA3, RASSF2,
SEMA3C, FRAS1, HEBP2, CYP24A1, SIRT3, ACTA2, KSR1, ACBD6, ANKMY2, VLDLR, AKAIN1, SUN3, GSAP, QSOX1, PLPBP, PGD, TP73, ZNF34, ZNF219, TMEM191B, MPPED2, ANKRD50, PIK3R1, CRLS1, SEC22A,
VIRMA, FBXL3, COG2, LRCH1, POLR1B, CTSA, XPC, ANXA6, SAT2, SPATA1, PDAP1, GRK3, H3-3A, SYNDIG1L, SYK, TRIM27, ZNF587B, SDF4, DERL3, ATG3, NHSL3, CEP43, EFCAB10, C9orf78, ACOX3,
NRG4, GALNT12, CCDC57, PDGFC, NCOR2, MKX, FAM24B, TOX2, NMU, UBAC2, MCIDAS, C22orf39, BCAP29, PSMB1, GLE1, TMEM134, RMDN1, ASB6, CHMP5, ANKRD20A8P, MAP4K1, TMEM91, GSK3A, ACSF3, ENKUR,
IL32, CAMKK2, CTTNBP2, AMDHD2, DDC, VPS51, FBXL18, ZFP64, SC5D, LAMC1, SACM1L, LIMK2, ANKRD36, MIPOL1, SLC45A4, RPL23A, FBRSL1, HRH3, MCF2L2, SMPDL3A, TMEM214, CD99L2, POU2F2, SPRYD4, DLGAP1,
EID2B, TMEM64, HSPB1, FNDC5, TAF1D, TRABD2A, TMEM59, RPP14, POGLUT3, ZSWIM4, TSKU, GFRA2, LTA4H, TAF1C, SLC25A36, LRTOMT, DNAI7, UBE2G2, PPP1R1C, SGMS2, ACY1, LIMD2, JPH1, KLHDC8B, VPS9D1,
IGFBP3, ATP5F1E, FBXL12, RAB3GAP1, SOCS7, FAM227A, MT-CO2, LRRC75A, TRMT9B, OIP5, ZCCHC4, KPNA2, PDIA5, SAP18, TOR1AIP2, FBXO10, ADAM9, TTLL7, SLC25A12, GALT, ZBTB24, ZMYND12, ENTREP1, LRP2BP, TMEM161A,
CTBP2, SLC16A14, WWP2, KCNG1, RAD51C, PPP1R2, TBPL1, FAM78A, MAN2B2, LIMCH1, PSPH, ATP5PD, H2BC18, SUB1, ZNF775, TRIM37, DCUN1D4, DRG1, GPAT4, RPS27, MAP3K14, CIAPIN1, NOL11, COG6, RSPO3,
CHKA, CCT7, RAB17, ARHGEF16, ANKRD13B, CASKIN2, MARK4, ITGAV, ADM, DUSP15, SPSB2, SCAMP5, GPI, SERPINE2, INKA2, STAU1, KIRREL1, RGS10, AANAT, SRSF2, L3HYPDH, TMEM200C, USP7, MCAT, IRF5,
INPP4B, PRAG1, KLHL12, KAT5, ZNF292, APH1B, SYT12, ARHGAP27, GK, EPHA2, RBMX, OFD1, CCL20, COQ9, CCNDBP1, MED16, HSD11B2, PLEKHO1, VPS37D, HAUS4, SLC52A2, SLC75A1, USP36, NYAP1, VPS33A,
CYLD, PDE4C, NXPH1, COL12A1, TMEM11, CACNA1H, TXNDC12, FOXP2, SLC25A18, JUNB, POMP, CREB3, CPS1, PDGFA, ABHD8, ADGB, PSMA6, CYP8B1, PRICKLE3, DNAJC19, HECA, RHBDD2, NRN1, SESN1, ELOVL7,
ZNF256, FAM131B, RIBC1, B3GNT5, PRDM15, BEGAIN, ADAM19, BCL2L11, TMEM237, NPLOC4, THUMPD3, PANK1, PALD1, CCDC71, FKBP1A, EXOC2, TSC2, POLR2J, HERC1, TNKS2, MTRF1, PRPF6, FAM86B2, COASY, DNTTIP1,
MIOS, CLK4, GCN1, PRRT3, DDX5, SPATA2, ZNF432, NFIA, NSD1, GNG11, UBQLN4, TTLL13, ANGPTL8, DYNC1H1, ZFHX3, PMS1, ZNF473, SF3B3, LACTB2, B4GALT4, CDK16, DNPH1, CUEDC1, DLD, CITED1,
PRICKLE1, FAM81A, GPCPD1, CITED2, ESS2, CWC25, EMX1, ADD3, TIMM23, TSGA10, TFEB, TBX18, NUP98, STAP2, EGR1, COL4A6, RIMS2, FCHO1, CDK8, WNK2, LRRC75B, ALDH5A1, UBTD2, DZIP1, NR4A3,
SEPTIN3, RALGDS, ZNF652, FLT3LG, GSE1, WASHC4, RAB3C, AKT3, CALM1, ATXN7L3, DOLK, LRRC71, RASL10B, SRRM3, CEP250, PTDSS2, RAD52, CTPS2, SKIDA1, SCAPER, OGFR, TSHZ3, ZNF41, CLN6, SCN1B,
TPGS2, SPPL3, BCL7C, RARG, SMAD5, TMEM87B, RPEL1, ARL6IP6, PACSIN3, SNRNP70, CFAP210, TBXT, CSNK1A1, TTLL1, ZNF592, IRF9, ISCA1, PRRT4, MBD2, RAI1, CERS2, TPRG1L, RAB14, PALLD, MRPL1,
LTB4R2, EEF1AKMT4, GATA6, TMEM116, EEPD1, SHISA8, GUCY1A1, PARP12, ALOX15, PPIL1, CCNQ, PSME1, CLDN6, CNIH3, LRATD1, MANSC1, ERV3-1, MTFR1L, NRF1, BTG2, HAUS1, SERINC3, RARA, C6orf47, TM9SF3,
BRIX1, LRRC36, FXN, PRR19, KCNK6, RPL7, SERPINA11, TEX30, TP53I3, COLGALT1, STEAP3, VPS35, DOLPP1, PTTG1, CDC50A, RTL10, MRPS18A, CA12, PTGR2, VWC2L, STUB1, ZC3H6, AFMID, CHAMP1, CCDC110,
RBM18, STK32B, DDN, DYNC1I2, HINT3, SPHK2, EIPR1, ALX4, STING1, HCFC1R1, PHTF1, RAB7A, ASPHD2, TTLL9, TMEFF2, GPSM2, NOP10, TAF7, ZC3H10, GSKIP, HECTD4, SYP, CPEB1, CEP83, OCC1,
SYMPK, IL4R, CUX1, HOXD8, ANKH, MTHFD2L, FGF5, DDX60L, SSC4D, GPR158, GET4, HSPA8, FBXW2, ZBTB4, POLE4, DAB1, MAP3K21, IL5RA, LANCL2, PDCD5, NCOR1, SPIDR, ZNF706, TNFRSF11B, ZNF18,
VEGFA, MOB1A, HSPA14, TMEM51, WDR45, GMPR, ZNF395, COX17, WDR43, TRIM16, WDCP, IFIT5, ZKSCAN2, TNFRSF10D, CIRSR, FANCL, NKX2-2, UTP25, GTF2A1, CCNL1, SYNJ2, CCDC142, TTC9, HMGB3, LMTK3,
ANP32A, DHRS1, PRKAA1, NUP155, SULT6B1, PALS1, RBM6, SFR1, RMP64, CNDP2, CHSY1, PIEZO2, ZNF540, SLC19A1, TOMM20, KATNAL2, F11R, CPQ, ARHGEF10, SUSD4, RBM17, NELFA, NDFIP1, ZNF83, MMP25,
FAM187A, PDPR, CARF, ELAVL3, RNF103, HEMK1, HPS5, TIMM13, HARBI1, CLPP, RWDD2B, NT5C3B, TMEM185A, PPM1M, ACO2, ANKRD42, MEX3A, LARP7, XRCC4, PPIB, JAK2, TP53I11, ATP1B1, HNRNPF, NGFR,
PIGZ, OBSCN-AS1, USP39, CEP192, EN2, FZD6, HMGN4, ATAD5, GABBR1, KCND2, NOSIP, SPMIP8, GNE, NDUFA3, RGS16, ADCK1, CAND2, CAP2, FKBP4, TFPT, ZNF554, NUDT5, ESCO2, KIAA0232, TRAF3,
MAP7D1, CRLF1, LGI3, MEF2D, DNMT3A, NTMT1, DCAF8, PBX2, NUDT11, ITIH5, SLC35A3, SAMD8, NAGLU, TRAIP, CHKB, NAGPA, DSN1, PIP4P2, GDF10, RBAK, MRRF, GSX1, FOSL1, ANKHD1-EIF4EBP3, CXCL12,
SPIN1, TSPAN5, RBM12B, BICD2, DPF1, CHST8, FPGS, APLP2, DBX2, QSER1, SULF2, OPA3, GGA2, NPRL2, HELZ, GLB1L3, CALB1, PLK5, SIAH2, KLHL26, ELAVL2, COG5, RPTOR, VAMP1, CCZ1B,
NCBP2, PISD, CST3, TCF3, CDHR2, MLC1, LPIN2, ZNF202, RHPN2, METTL3, SCO1, ZNF215, DDX1, MXI1, MEGF11, PCYT1A, VMAC, MAPK1, RNF14, CEP126, CEP57L1, FUT5, IER2, KDM6A, PRR5,
HOXA4, SMARCA4, CAMSAP1, HES6, IL13RA1, SEZ6L2, C1orf174, DHX30, OGFOD1, CHMP3, NLGN2, G2E3, RPGRIP1, SDHAF2, SRPK1, UGGT2, QSOX2, REV3L, HDHD2, SNRK, CSPG4, TRAF7, PKMYT1, HYAL2, EIF3B,
IDH1, NDUFB10, RBM15B, TRAM1, TTC17, HDHD5, SLC35E1, PREPL, SORL1, SCN4B, MAVS, ZFYVE19, TBC1D5, SNAPC1, TMEM167B, PIN1, RAB12, YME1L1, RNF34, SSNA1, RRAS, ZNF564, SELENOS, CCDC192, SNX14,
NUDT4, CUL9, ABCG4, SUCLA2, HOMER1, TNPO2, RASSF8, NEO1, RNF123, USP11, EPM2A, PKP3, FAT4, ERLEC1, SMG9, PIH1D2, SNTA1, CPSF1, WDR38, THAP3, PRKACA, SH3GL2, STAT4, ZNF23, SH3BGRL3,
LRP10, ZNF703, HEATR1, SYT9, ARPC1A, SLC25A6, PLAGL1, EIF2B4, AKT1, MPP1, ZMYM4, PPIL4, DNAJC28, F2RL1, CFAP73, NOTCH3, MAP9, FGFBP3, BCR, IL1RAP, HBEGF, CRISPLD1, ARHGAP32, DRC10, FZR1,
WDR77, NR3C2, POU3F1, CENPS, PRSS12, B3GALT5, PMF1, SH3RF3, TSEN15, SCN1A, SEC14L2, DNAJC16, CYP26A1, WDFY2, MYPN, CSGALNACT1, CDNF, SLC22A31, PAQR3, B4GALT7, BATF3, FAM193B, METTL14, SHB, SLC30A1,
TMEM263, IDH2, SCD, PXMP4, FHL1, ART5, TXNRD3, OTUD6B, HSP90AA1, ELP5, C19orf48P, PDCL3, DUSP1, MTPN, PPP1R15B, SPINK2, GNB5, MTCP1, PREB, DPYSL5, SARAF, MRPS7, SYBU, HSD17B6, SLF2,
IGF2BP3, RTN2, SSR4, ATRIP, SPPL2B, SKI, WDR12, EMD, TRPC7, MPZL1, KTN1, TTC3, SERINC1, HOOK2, PPP2R1B, LSM14B, WDHD1, CHD8, RUFY2, RABEP1, CHDH, SRPRA, FAM3C, HROB, CNKSR3,
FAM117A, MANBA, MEX3B, AKIP1, NIFK, SCIN, NBPF9, BCORL1, MRTFB, IMMT, ZNF234, PRELID2, MAST4, ITGB1, SFMBT1, FBXO46, MYO5B, DBF4B, HOXA7, AMBRA1, ANKS1B, ZNF799, ATP6AP2, MAG, C1orf74,
INTS8, DCAF7, ZNF460, DPY19L2, UQCR10, PAF1, ARIH2, TMEM217, EDEM3, CREB1, PCMTD1, ATP9A, UBASH3B, SFRP1, GMEB2, MRGBP, PECR, GOLGA5, PHLDB3, DCTD, PTBP3, CAMSAP3, PRR3, H3C1, CHRNE,
DECR2, TP53, CYBC1, DBN1, PRKG1, RPL17-C18orf32, SPP1, UBE2E1, ZNF417, ERICH1, CD63, SLC25A20, GALNT16, KLF6, KCTD19, MED27, UVRAG, ANKMY1, CEP76, USP14, KYAT3, GLCE, FSCN3, INO80E, LZTS2,
MAN1A1, STIMATE-MUSTN1, SEC62, DYNC2LI1, PDCD6, PITPNM2, AMER3, ADRB1, DR1, SMG6, PABIR1, SNRPN, COL16A1, RECQL, LEPR, IGSF11, PDZD4, C1orf159, AOPEP, NIPAL2, SLC35F6, SYNGR4, ATG4A, ZMIZ1, H1-0,
EIF4G3, RALB, MED1, NALCN, MTX2, MORN3, TMED1, GOLGA7B, FAM234A, ANKRD36C, TYW1, OPA1, PJVK, MNT, CACNB3, BORCS7-ASMT, C4orf36, TTYH2, RESP18, CYSRT1, UBL4A, QPCTL, EMC7, ARLN, PPP1R16A,
CXCL6, SP5, SLCO2A1, CAND1, TARS1, COA7, RAPGEF2, TRMT13, HIBADH, EIF4E3, PPP6R1, GALNT18, CACFD1, DKKL1, CD83, ARK2N, PCMTD2, TMEM170B, PDLIM1, MDH1, CASTOR1, AASDHPPT, TEAD2, BMAL1, TRIM62,
BLOC1S3, GLI1, KCNQ2, TBCC, RET, LRRC41, PPP4R1, BIRC3, TBL1X, NTAN1, EXO5, TRIM29, F2, THAP10, ZSCAN32, PPP4R3A, RNF44, CARS2, TNFRSF10C, ST6GAL1, PRDM16, BANF1, GCFC2, SLC44A2, MARK1,
ZDHHC4, PCBP4, CAPRIN1, AJUBA, FBXO15, CEP15, RNF5, TESK1, ZNF26, SLC38A12, IRAK1, PAIP1, DRAXIN, ACAP3, TRPM6, KLK15, SOS2, RDH14, BFSP1, NUP58, LHFPL6, ZNF493, KNL1, ZNF559, CLTCL1,
EMC6, STK38L, RGS19, LDAF1, DDAH1, NEK3, NTN1, RCAN2, BAG5, DNAJC25-GNG10, SLC12A2, KCNJ4, NR2C1, MFSD8, PRDX3, ADAM12, SMS, DENND1B, BASP1, CDS1, CNTLN, BAP18, HMGN2, FARS2, ANLN,
CCDC25, POU3F3, ATIC, BCL7A, RNF114

Transcription factor: ZBTB26 (zinc finger and BTB domain containing 26)
